SLC9A3R1
Homo sapiens, Harmonizome dataset Pathway Commons Protein-Protein Interactions

solute carrier family 9, subfamily A (NHE3, cation proton antiporter 3), member 3 regulator 1. This gene encodes a sodium/hydrogen exchanger regulatory cofactor. The protein interacts with and regulates various proteins including the cystic fibrosis transmembrane conductance regulator and G-protein coupled receptors such as the beta2-adrenergic receptor and the parathyroid hormone 1 receptor. The protein also interacts with proteins that function as linkers between integral membrane and cytoskeletal proteins. The protein localizes to actin-rich structures including membrane ruffles, microvilli, and filopodia. Mutations in this gene result in hypophosphatemic nephrolithiasis/osteoporosis type 2, and loss of heterozygosity of this gene is implicated in breast cancer.[provided by RefSeq, Sep 2009] (NCBI Entrez Gene Database, 9368)

Link: http://www.ncbi.nlm.nih.gov/gene/9368
Set type: interacting protein
Association: protein-protein associations from low-throughput or high-throughput protein-protein interaction data
Measurement: association by data aggregation

Genes (435):
AARS1 ABAT ABCC2 ABCC4 ABCF1 ABI1 ABI2 ACAA1 ACAD9 ACLY ACO2 ACTB ACTC1 ACTN1 ACTN4 ADAP1 ADRB2 AHNAK AKAP10 AKT1 AKT2 AKT3 ALDH3A2 ALDOA ALDOC
ANP32A ANP32B ANXA2 AP3D1 APC APEX1 ARAP3 ARF1 ARF6 ARHGAP1 ARHGAP17 ARHGEF4 ARL1 ARMC10 ARPC4 ARR3 ARRB2 ASNS ATIC ATP12A ATP2A2 ATP5F1B ATP5MF ATP6V1B1 ATP6V1E1
ATXN2L BCL10 BRK1 BTK BZW1 CAD CAND1 CAPN1 CAPN6 CAPRIN1 CCT7 CDC73 CDK2 CDK5 CDK5RAP3 CFL1 CFTR CKB CLCN3 CLEC4M CLIC1 CLTC CLTCL1 CNDP2 CNGA2
COPA COPB1 COPG1 CPSF6 CS CSE1L CTNNB1 CTSD CTTN CUL3 CYFIP2 CYTH1 CYTH2 CYTH3 DAGLB DCPH1 DDX3X DHX29 DHX9 DNAJA2 DNAJB12 DNM1L DOK1 DSP DTD1
DYNC1H1 ECHS1 ECPAS EEF1A1 EEF1A2 EEF1G EEF2 EGFR EIF4A1 EIF4G3 ELOC EMD ENO1 EPHB1 EPS8 ESYT1 ETFA EZR FAAH FAHD1 FAM234A FASN FECH FERMT2 FIS1
FKBP1A FLNA FLNB FLOT2 FOLH1 FTO FZD4 G6PD GAB1 GANAB GAPDH GARS1 GDA GNA11 GNAQ GOT1 GPI GRB2 GRK6 GSN GTF3C4 H2AC13 HADHA HADHB HCLS1
HDHD5 HEBP2 HNRNPA2B1 HNRNPK HRAS HSP90AA1 HSP90AB1 HSP90B1 HSPA1B HSPA1L HSPA2 HSPA5 HSPA7 HSPA8 HSPA9 HSPB1 HSPD1 HSPE1 HSPH1 HUWE1 HYOU1 IDH1 IDH2 IMPDH2 INPP4B
INPP5D IPO7 IQGAP1 IRAG1 IRAK2 ITK JUP KBTBD3 KCNJ1 KPNB1 KRT10 KRT18 KRT19 KRT77 KRT8 KYNU LAMTOR1 LDHA LDHAL6B LDHB LHCGR LMNA LMO7 LONP1 LPAR2
MARK2 MCC MCM5 MDH1 MDH2 MDM2 MED14 MME MOGS MRPL44 MRPS25 MSN MTDH MTHFD1 MTOR MYH10 MYH9 NACA NANS NCKAP1 NDUFA10 NDUFA9 NDUFB4 NF2 NHERF2
NIF3L1 NME1 NME2 NNT NOLC1 NOS2 NPEPPS NPM1 NSDHL NUCKS1 NUMA1 OPA1 OPRK1 OTUB1 OXSR1 P2RY1 P2RY2 P4HB PABPC1 PAG1 PALM2AKAP2 PCBP1 PCK2 PCMT1 PCNA
PCYOX1 PDCD6 PDGFRA PDGFRB PDIA3 PDIA4 PDIA5 PDPK1 PDZK1 PFKL PFKP PFN1 PGK1 PGM2 PHGDH PHLPP2 PIK3CA PKLR PKM PLCB1 PLCB2 PLCB3 POTEH PPME1 PPP2R2D
PPP4R3B PRDX1 PRDX2 PRDX3 PRDX6 PRKAR2A PRKCA PRKDC PRPF8 PRXL2A PSMA5 PSMA7 PSMB2 PSMC1 PSMC6 PSMD2 PSMD6 PTEN PTH1R PUS1 PYGB RAB10 RAB1A RAB7A RAC1
RACK1 RAN RAP2B RAP2C RBM39 RCN2 RDX RLBP1 RNASET2 RPL18 RPL23 RPL30 RPL31 RPLP0 RPS10 RPS11 RPS14 RPS16 RPS19 RPS2 RPS23 RPS24 RPS25 RPS3 RPS6KA3
RPS7 RTCB RUVBL1 RUVBL2 SACK1F SARS1 SCN4A SCRIB SDF4 SEC22B SEC23A SF3B1 SGK1 SHMT2 SIN3A SLC16A1 SLC22A11 SLC22A4 SLC22A5 SLC22A9 SLC26A3 SLC34A1 SLC3A2 SLC4A8 SLC9A3
SLCO1A2 SLCO3A1 SMS SNHG32 SNX27 SNX4 SOS1 SPTAN1 SQOR SRSF11 SSBP1 SSR4 SYNCRIP SYNE1 TACC1 TAGLN2 TBC1D10A TBXA2R TCF3 TGM2 THEM6 TIMM44 TKFC TKT TM9SF1
TMED10 TMT1A TMX1 TNPO1 TNPO2 TPI1 TPM1 TPM3 TRAP1 TRIM25 TRIM28 TRPC4 TRPC5 TUBA1A TUBA1B TUBA1C TUBA3C TUBB TUBB1 TUBB2A TUBB3 TUBB4B TUBB8 TXN UBAC2
UBC UBE2L3 UBFD1 UGDH UQCRFS1 USP1 USP12 USP46 UTRN VAT1 VAV2 VCL VCP VDAC2 VPS45 WASF1 WASF2 WDR1 WDR20 WDR48 XPO1 XPO5 XRCC5 XRCC6 YAP1
YBX1 YBX3 YES1 YWHAB YWHAE YWHAQ YWHAZ ZMPSTE24 ZNF468 ZNFX1
